Organism: Homo sapiens
Source: Harmonizome dataset PFOCR Pathway Figure Associations 2024
Set type: pathway
Association: protein-pathway associations extracted from figures in published literature
Measurement: association by literature curation

Genes (15):
BTK, CD14, ECSIT, ELK1, IL6, IRAK1, IRF5, LBP, MAL, MYD88, SRF, TAB2, TAB3, TRAF6, VCAM1

Gene set: PMC10353343__F4
Gene expression changes for genes in the Toll-like receptor 4 (TLR4) Signaling Pathway (Pathway Figure Optical Character Recognition, )
Study: PMC10353343
Link: https://pfocr.wikipathways.org/figures/PMC10353343__F4.html
